# threonine-tRNA ligase activity

Organism: Dictyostelium discoideum
Source: Gene Ontology annotations
Aspect: molecular function
Evidence codes: IBA biological aspect of ancestor; IEA electronic annotation; ISS sequence or structural similarity

Catalysis of the reaction: ATP + L-threonine + tRNA(Thr) = AMP + diphosphate + L-threonyl-tRNA(Thr).

Genes annotated directly (2):
- thrS1 (threonine-tRNA ligase): enables, IEA; ISS; IBA
- thrS2 (threonine-tRNA ligase): enables, IEA; ISS; IBA

Identifier: GO:0004829
Synonyms: threonyl-tRNA synthetase activity
Parent terms: is a aminoacyl-tRNA ligase activity
